Organism: Homo sapiens
Source: Rat Genome Database disease ontology annotations
Evidence codes: IAGP association of genotype and phenotype

Genes annotated directly (3):
- SLC39A13 (solute carrier family 39 member 13): IAGP from ClinVar PMID:25741868
- HDLBP (high density lipoprotein binding protein): IAGP from ClinVar PMID:25741868
- POR (cytochrome p450 oxidoreductase): IAGP from ClinVar PMID:22162478

Disease: Fine-Lubinsky Syndrome
Identifier: DOID:9000793
Synonyms: Brachycephaly, deafness, cataract and mental retardation; Brachycephaly, deafness, cataract, microstomia, and impaired intellectual development; Brachycephaly, deafness, cataract, microstomia, and mental retardation
Parent terms: is a intellectual disability; is a syndrome; is a craniosynostosis; is a cataract; is a Multiple Abnormalities; is a Deafness
